DZIP1 (DAZ interacting zinc finger protein 1)
Homo sapiens, ChEA3 tissue library, cervix

Content: genes co-expressed with the factor in samples of this tissue

Co-expressed genes (300):
TRAM1L1, SRPX, ZBTB38, PCDHGB5, PCDHGA7, SGCB, ZSCAN23, SYT1, DKK3, EHD3, PKIA, TRPC1, EDNRA, ELOVL4, KCTD8, PCDHGC3, CCDC8, ZNF879, CYYR1, PCDHB6, ZNF354C, ANTXR2, AMIGO2, ADH5, HS3ST3A1,
RASL11B, PCDHA11, PCDHGC5, EVC2, SEPTIN11, ADD1, BMPR2, NTM, B3GALNT1, RAP2A, ZNF491, TWSG1, IL13RA2, MAGEE1, TMX4, DKK1, SMIM43, ZNF606, GPR150, RADX, MMP14, DSTN, LPAR1, CGGBP1, MAP4K4,
ZNF287, LCA5, CCIN, SPIN1, LHFPL6, SLC66A1LP, ZNF730, TCF7L1, PCDHAC1, ZFP28, CNN3, MAP10, ZNF658B, PCDHGB3, WASF3, ZMYND11, ANKRD50, GPR176, GALNT5, PRKG2, CDH20, TPT1, AIDA, ACVR1C, SEPTIN2,
KATNAL1, ZC4H2, ELK3, CAMK2N1, CYGB, NUDT11, KLHL4, ESM1, SEC24D, WDFY1, SLC26A7, SCOC, OSBPL8, ZNF214, UBE2E3, CUL3, C12orf75, C19orf18, MIMS2, SNX7, CCDC184, MCC, TSPYL5, FAM171A1, EIF4A2P1,
IL17D, CFH, PTPN13, FBXL21P, EIF5A2, TFPI2, AK3, RIN2, FAM3C, RAB23, TPM4, CCNI, PCDHGA11, TBX18, KPNA3, TMEM184C, AADAT, FNDC4, NECAB1, ZNF518B, GAS2, SLC4A3, COG6, PCDHGA2, LRRCC1,
KCTD10, LRATD1, SLC26A10P, GPRASP2, BBS7, PRDM8, PALM2AKAP2, MACROH2A2, GRIP1, H2BW2, PNMA6A, MSANTD3-TMEFF1, CLDN11, RP11-163O19.8, NR0B1, CORO1C, LRRC63, RP11-810K23.10, KAT14, TPST1, SFRP1, RBM46, RCBTB1, LL0XNC01-116E7.1, SEC23A,
NOL4, ZNF436, RP11-529A4.7, TRIP12, TCAF1, SLC2A12, SMARCA1, MBOAT2, PRKAR1A, RAB9B, CDH13, S1PR1, TSPAN5, PDGFC, AP3S1, VAMP3, ZNF658, NT5E, KIF3C, NHLRC1, CLIP4, PTHLH, FEZ1, NFIX, PCDHGB4,
PRXL2A, CROT, BEX2, PHEX, AKAP11, SFTPD, CTD-2623N2.3, RNF146, TMX3, HEBP2, WWTR1, MAGED1, RPS6KA2, STEAP1, PCDHGA4, FAM114A1, MMP16, SERINC1, EVA1A, CORO2B, HNRNPUL2, CHMP3, TMSB15A, CCNY, LRRC66,
PRNP, ZMYND12, DNAI3, SCARB2, UBE2H, C8orf88, RAD51AP2, F2RL1, PDPN, SPMAP2L, RND3, MYO1D, ARMCX1, EPHB2, BTBD8, APLF, SNX18, ASNSD1, MTMR6, GPR161, STMN1, ARL9, TLE1, SH3BGRL2, RET,
LLNLR-285B5.1, TMBIM1, ARL1, UBLCP1, SMARCA5, UBE2R2, ZFP36L1, PCDH20, LL0XNC01-240C2.1, CPNE3, MAP9, SRPX2, MTCO1P28, PIP4K2A, CLIC4, TENM4, RNF11, MICU3, DPYSL3, WIF1, SLC27A6, GNAQ, RAI14, PCDHB10, SEMA3C,
HERC3, C18orf54, ZNF625-ZNF20, CDC42EP5, YWHAQ, INSYN2B, AC009237.11, CMPK1, PTPRA, MAGED4, VSTM2L, G3BP2, ATP5PBP5, ZNF726, UBE2D3, RGS7, IL20RA, SNAI2, CALD1, ETV1, TMED7, FAM131B, PAK2, DYNC1I2, JHY,
TCEAL2, ARFIP1, SCRN1, TACC1, SOX30, EEA1, IMPACT, MATN3, MEX3C, IFT57, ZNF878, HFM1, SPCS3, ARCN1, PCDHGB7, COPS8, MAGEH1, MAGED4B, PCDHGB2, ZNF542P, FAM3C2P, RFX3, PFN2, FHOD3, AZIN2
